microRNA set: PARP2
Species: Homo sapiens
Database: miEAA, miRTarBase mature

microRNAs (112):
- hsa-miR-6860
- hsa-miR-3120-5p
- hsa-miR-455-3p
- hsa-miR-34b-3p
- hsa-miR-1285-3p
- hsa-miR-1245b-3p
- hsa-miR-4701-5p
- hsa-miR-125b-2-3p
- hsa-miR-4478
- hsa-miR-6807-5p
- hsa-miR-485-5p
- hsa-miR-1233-5p
- hsa-miR-6086
- hsa-miR-6736-3p
- hsa-miR-1910-3p
- hsa-miR-665
- hsa-miR-371b-5p
- hsa-miR-4755-3p
- hsa-miR-3677-5p
- hsa-miR-2467-3p
- hsa-miR-6848-3p
- hsa-miR-4768-3p
- hsa-miR-548s
- hsa-miR-4505
- hsa-miR-4284
- hsa-miR-624-3p
- hsa-miR-6134
- hsa-miR-939-3p
- hsa-miR-4330
- hsa-miR-5189-5p
- hsa-miR-3664-5p
- hsa-miR-6893-5p
- hsa-miR-570-5p
- hsa-miR-5589-5p
- hsa-miR-6790-3p
- hsa-miR-378a-5p
- hsa-miR-3614-5p
- hsa-miR-548ag
- hsa-miR-7160-5p
- hsa-miR-6769a-3p
- hsa-miR-548ba
- hsa-miR-4455
- hsa-miR-4307
- hsa-miR-589-3p
- hsa-miR-612
- hsa-miR-548ai
- hsa-miR-4722-5p
- hsa-miR-6888-3p
- hsa-miR-372-5p
- hsa-miR-4522
- hsa-miR-513b-5p
- hsa-miR-6499-3p
- hsa-miR-6511a-5p
- hsa-miR-4435
- hsa-miR-5692a
- hsa-miR-450a-1-3p
- hsa-miR-1827
- hsa-miR-3943
- hsa-miR-3929
- hsa-miR-371a-5p
- hsa-miR-6778-5p
- hsa-miR-6516-5p
- hsa-miR-6894-5p
- hsa-miR-6510-3p
- hsa-miR-577
- hsa-miR-616-5p
- hsa-miR-4432
- hsa-miR-588
- hsa-miR-6513-5p
- hsa-miR-6500-3p
- hsa-miR-4267
- hsa-miR-6815-5p
- hsa-miR-7854-3p
- hsa-miR-5787
- hsa-miR-6771-5p
- hsa-miR-6849-3p
- hsa-miR-7162-3p
- hsa-miR-6847-3p
- hsa-miR-3612
- hsa-miR-3913-5p
- hsa-miR-650
- hsa-miR-33a-3p
- hsa-miR-3122
- hsa-miR-142-3p
- hsa-miR-4781-3p
- hsa-miR-940
- hsa-miR-373-5p
- hsa-miR-6843-3p
- hsa-miR-4649-3p
- hsa-miR-196a-3p
- hsa-miR-3663-5p
- hsa-miR-4257
- hsa-miR-6808-5p
- hsa-miR-6073
- hsa-miR-6131
- hsa-miR-4268
- hsa-miR-548m
- hsa-miR-4716-5p
- hsa-miR-609
- hsa-miR-4323
- hsa-miR-6865-5p
- hsa-miR-6884-5p
- hsa-miR-6772-5p
- hsa-miR-6776-5p
- hsa-miR-4457
- hsa-miR-377-5p
- hsa-miR-6821-3p
- hsa-miR-661
- hsa-miR-3187-3p
- hsa-miR-6746-5p
- hsa-miR-24-3p
- hsa-miR-3187-5p
